Organism: Mus musculus
Source: DoRothEA, low-confidence levels D and E
Confidence scale: A (highest, curated) to E (lowest, predicted from motifs or co-expression)

Confidence E, positive mode of regulation (26):
Hoxb8 Lipn Ptprf Krtap5-2 Krtap4-7 Hoxb5 Hoxa5 Pth Hoxc8 Hoxb7 En1 Hoxc9 Hoxa2 Hoxa3 Hoxa7 Foxd1 Hoxa9 Adam29 Hoxb6 Csn3 Hoxa4 Hoxc6 Hoxa10 Snrpd1 Hoxb9
Hoxa11

Transcription factor: Hoxa6 (homeobox A6)
